Organism: Homo sapiens
Source: MSigDB 2026.2.Hs, Human Phenotype Ontology

Members (8):
NEUROG3 ATP6V1B1 MRPL3 ATP5F1D IVD PNPLA8 MMAA HMGCL

Gene list: HP_ABNORMAL_SERUM_ANION_GAP
Abnormal serum anion gap. Any deviation from the normal value of the serum anion gap, which is calculated from the electrolytes measured in the chemical laboratory, is defined as the sum of serum chloride and bicarbonate concentrations subtracted from the serum sodium concentration. [PMID:17699401]
Exact source: HP:0031961
